cytoplasmic translational initiation
Schizosaccharomyces pombe, Gene Ontology annotations

The process preceding formation of the peptide bond between the first two amino acids of a protein in the cytoplasm. This includes the formation of a complex of the ribosome, mRNA or circRNA, and an initiation complex that contains the first aminoacyl-tRNA.

Identifier: GO:0002183
Parent terms: is a translational initiation; part of cytoplasmic translation
Child terms with annotated genes: formation of translation preinitiation complex (5); formation of cytoplasmic translation initiation complex (12); translation reinitiation (3); cap-dependent translational initiation (1)
Aspect: biological process
Evidence codes: EXP inferred from experiment; IBA biological aspect of ancestor; IDA direct assay; IEA electronic annotation; IMP mutant phenotype; ISO sequence orthology; ISS sequence or structural similarity; NAS non-traceable author statement; TAS traceable author statement

Genes annotated directly (15):
- gcn3 (translation initiation factor eIF2B alpha subunit Gcn3): involved in, IDA PMID:27023709
- SPOM_SPCC825.01 (ATP-binding cassette protein): involved in, ISS
- sum1 (translation initiation factor eIF3i): involved in, IMP PMID:12006658; IBA; IEA
- sum3 (translation initiation RNA helicase Sum3): involved in, EXP (happens during cellular response to nitrogen starvation; has input cig2) PMID:10725227; IMP PMID:10725227
- tif1 (translation initiation factor eIF4A Tif1): involved in, IMP PMID:10462529; IBA
- tif1102 (translation initiation factor eIF1A-like protein): involved in, NAS
- tif222 (translation initiation factor eIF2B beta subunit): involved in, IDA PMID:27023709
- tif223 (translation initiation factor eIF2B gamma subunit tif223): involved in, IDA PMID:27023709; IBA
- tif224 (translation initiation factor eIF2B delta subunit tif224): involved in, IDA PMID:27023709; IBA
- tif225 (translation initiation factor eIF2B epsilon subunit tif225): involved in, IDA PMID:27023709
- tif306 (translation initiation factor eIF3f): involved in, IMP PMID:15904532; IEA
- tif313 (translation initiation factor eIF3m): involved in, IMP PMID:15904532; IBA; IEA
- tif45 (translation initiation factor eIF4E tif45): involved in, ISO PMID:14968130
- tif452 (translation initiation factor eIF4E, 4F complex E subunit): involved in, ISO PMID:14968130
- tif471 (translation initiation factor eIF4G): involved in, TAS PMID:12581158

Genes annotated directly: involved in, IEA (8):
int6 tif303 tif308 moe1 tif302 tif307 tif301 tif310

Genes annotated directly: involved in, ISO (7):
- dhx29 (ATP-dependent RNA/DNA helicase)
- eif21 (translation initiation factor eIF2A)
- rli1 (Fe-sulfur ATPase Rli1)
- sui1 (translation initiation factor eIF1)
- tif11 (translation initiation complex factor eIF1A)
- tif211 (translation initiation factor eIF2 subunit alpha)
- tif52 (translation initiation factor Tif52)

Further genes annotated to more specific terms (8):
asc1 sce3 tif212 tif213 tif5 tma20 tma22 uri1
